# Body Weight

Organism: Homo sapiens
Source: Harmonizome dataset HuGE Navigator Gene-Phenotype Associations
Set type: phenotype
Association: gene-phenotype associations by automated GWAS curation
Measurement: genetic association by text-mining

The mass or quantity of heaviness of an individual. It is expressed by units of pounds or kilograms. (Experimental Factor Ontology, EFO_0004338)

Genes (117):
DRD4, APOB, CYP3A5, IRS2, ADRB3, NCOA3, GHRL, AGTR1, TCF7L2, F2, CYP2C9, IL1RN, FABP1, HTR2C, TH, APOC3, ESR1, F5, UCP3, CETP, NPY2R, PPARD, DGAT1, CYP3A4, KLF2,
AURKA, GNB3, TUB, IGF2, PPARGC1A, CRP, CLOCK, HNF1A, MTHFR, COMT, HRH1, CEACAM1, VDR, ENPP1, PLIN1, NPY, CSH1, LEP, FABP2, GRIN1, MT-TL1, PON1, UCP1, ITGB3, ADIPOQ,
CASR, LPL, F7, TNFRSF11B, PIK3R1, NOD2, PON2, LEPR, POMC, IGF1R, CTSK, DRD2, PPARG, COL1A1, LRP5, PPARA, HSPA1B, MC3R, GHSR, CALCR, UCP2, LIPE, CFTR, HTR1B, ACE,
AGRP, ADRB1, SOCS3, UGT1A1, APOE, COL1A2, BDNF, NOS3, PTH, NDN, IL6, ADRA2B, MC4R, BRCA2, PGM1, ABCB1, SLC6A3, GNAS, CYP2J2, AGT, BRCA1, SLC6A2, SERPINE1, ADRA2A, NMB,
IRS1, MAOA, NR0B2, APOA2, CKM, IGF1, LIPC, MAOB, PCSK1, CCK, GAD2, TNF, BGLAP, AHSG, ADRB2, PLXNA2, INS
